# C5AR1

Organism: Homo sapiens
Source: miEAA, miRTarBase mature

microRNAs (2):
hsa-miR-26b-5p hsa-miR-335-5p
